Organism: Bos taurus
Source: Gene Ontology annotations
Aspect: biological process
Evidence codes: IEA electronic annotation; NAS non-traceable author statement

Genes annotated directly (2):
- APOC2 (apolipoprotein C2): involved in, NAS PMID:18635818
- APOA5 (apolipoprotein A5): involved in, IEA

GO term: positive regulation of very-low-density lipoprotein particle remodeling
Any process that increases the rate, frequency or extent of very-low-density lipoprotein particle remodeling. Very-low-density lipoprotein particle remodeling is the acquisition, loss or modification of a protein or lipid within a very-low-density lipoprotein particle, including the hydrolysis of triglyceride by hepatic lipase or lipoprotein lipase and the subsequent loss of free fatty acid.
Identifier: GO:0010902
Synonyms: positive regulation of very-low-density lipoprotein particle remodelling; positive regulation of VLDL remodeling; positive regulation of VLDL remodelling
Parent terms: is a regulation of very-low-density lipoprotein particle remodeling; is a positive regulation of cellular component organization; is a positive regulation of multicellular organismal process
Regulates: positively regulates very-low-density lipoprotein particle remodeling
